Organism: Homo sapiens
Source: miEAA, miRBase Family precursor

microRNAs (2):
hsa-mir-5681a, hsa-mir-5681b

microRNA set: mir-5681
